Organism: Homo sapiens
Source: Harmonizome dataset HMDB Metabolites of Enzymes
Set type: metabolite
Association: protein-metabolite associations by manual literature curation
Measurement: association by literature curation

Genes (34):
APOA1, APOA4, APOA5, APOB, APOC3, APOE, CD36, CEL, CES1, CETP, CPT1A, CPT1B, CPT2, DGAT1, DGAT2, LIPA, LIPC, LIPE, LIPF, LIPG, LPL, MGLL, MOGAT1, MOGAT2, MOGAT3,
MTTP, P4HB, PLB1, PNLIP, PNLIPRP1, PNLIPRP2, PNPLA3, PNPLA4, SLC27A1

Set: TG(22:2(13Z,16Z)/20:5(5Z,8Z,11Z,14Z,17Z)/20:4(8Z,11Z,14Z,17Z))
Link: http://www.hmdb.ca/metabolites/HMDB54606
